GO term: S-(hydroxymethyl)glutathione dehydrogenase [NAD(P)+] activity
Species: Sus scrofa
Database: Gene Ontology annotations
Description: Catalysis of the reaction: S-(hydroxymethyl)glutathione + NAD(P)+ = S-formylglutathione + NAD(P)H + H+.
Identifier: GO:0051903
Parent terms: is a oxidoreductase activity, acting on the CH-OH group of donors, NAD or NADP as acceptor
Child terms with annotated genes: S-(hydroxymethyl)glutathione dehydrogenase (NADP+) activity (1); S-(hydroxymethyl)glutathione dehydrogenase (NAD+) activity (1)
Aspect: molecular function
Evidence codes: IBA biological aspect of ancestor; IEA electronic annotation

Genes annotated directly (2):
- ADH4 (alcohol dehydrogenase 4 (class II), pi polypeptide): enables, IBA
- ADH5 (alcohol dehydrogenase 5 (class III), chi polypeptide): enables, IEA; IBA
